Organism: Caenorhabditis elegans
Source: Alliance of Genome Resources disease annotations
Evidence codes: IEA electronic annotation

Associated genes (1):
- unc-73 (CRAL-TRIO domain-containing protein;DH domain-containing protein;Rho guanine nucleotide exchange factor 26;Triple functional domain protein): implicated via orthology, IEA based on TRIO (Hsa)

Disease: autosomal dominant intellectual developmental disorder 63 with macrocephaly
An autosomal dominant intellectual developmental disorder that has material basis in heterozygous mutation in the TRIO gene on chromosome 5p15.
Identifier: DOID:0061036
Synonyms: autosomal dominant mental retardation 63 with macrocephaly; MRD63
Parent terms: is a autosomal dominant intellectual developmental disorder; is a Macrocephaly
